Set: Decreased Circulating LDL Cholesterol Level (MP:0000183)
Species: Mus musculus
Database: Enrichr library KOMP2 Mouse Phenotypes 2022
Set type: genes associated with a phenotype
Resource: https://www.mousephenotype.org/

Genes (25):
- Akap9 (A kinase anchor protein 9)
- Aldh2 (aldehyde dehydrogenase 2, mitochondrial)
- Arhgap22 (Rho GTPase activating protein 22)
- Brd7 (bromodomain containing 7)
- Dlg2 (discs large MAGUK scaffold protein 2)
- Dscc1 (DNA replication and sister chromatid cohesion 1)
- Elk4 (ETS transcription factor ELK4)
- Fbf1 (Fas binding factor 1)
- Hells (helicase, lymphoid specific)
- Mta1 (metastasis associated 1)
- Mysm1 (myb-like, SWIRM and MPN domains 1)
- Pex3 (peroxisomal biogenesis factor 3)
- Prkab1 (protein kinase, AMP-activated, beta 1 non-catalytic subunit)
- Sar1b (secretion associated Ras related GTPase 1B)
- Sec16b (SEC16 homolog B, endoplasmic reticulum export factor)
- Sesn3 (sestrin 3)
- Setd1a (SET domain containing 1A)
- Sidt2 (SID1 transmembrane family, member 2)
- Slc29a3 (solute carrier family 29 (nucleoside transporters), member 3)
- Spns2 (SPNS lysolipid transporter 2, sphingosine-1-phosphate)
- Tex261 (testis expressed gene 261)
- Ube3b (ubiquitin protein ligase E3B)
- Wdr47 (WD repeat domain 47)
- Wdtc1 (WD and tetratricopeptide repeats 1)
- Wrap53 (WD repeat containing, antisense to Trp53)
